Organism: Danio rerio
Source: Gene Ontology annotations
Aspect: cellular component
Evidence codes: IBA biological aspect of ancestor; IEA electronic annotation

Genes annotated directly (2):
- gtf2h3: part of, IEA; IBA
- gtf2h5: part of, IEA; IBA

GO term: transcription factor TFIIH core complex
The 7 subunit core of TFIIH that is a part of either the general transcription factor holo-TFIIH or the nucleotide-excision repair factor 3 complex. In S. cerevisiae/humans the complex is composed of: Ssl2/XPB, Tfb1/p62, Tfb2/p52, Ssl1/p44, Tfb4/p34, Tfb5/p8 and Rad3/XPD.
Identifier: GO:0000439
Synonyms: core TFIIH complex; SSL2-core TFIIH complex
Parent terms: is a RNA polymerase II transcription regulator complex
